# TG(24:1(15Z)/18:4(6Z,9Z,12Z,15Z)/20:2n6)

Organism: Homo sapiens
Source: Harmonizome dataset HMDB Metabolites of Enzymes
Set type: metabolite
Association: protein-metabolite associations by manual literature curation
Measurement: association by literature curation

Genes (34):
APOB CETP CPT2 CD36 MOGAT3 APOA4 APOA5 P4HB LPL PLB1 LIPC APOA1 DGAT2 MOGAT1 CEL DGAT1 LIPF LIPE APOE PNPLA3 APOC3 CES1 SLC27A1 MGLL LIPA
MOGAT2 LIPG PNLIP PNLIPRP1 PNPLA4 CPT1A CPT1B MTTP PNLIPRP2

Link: http://www.hmdb.ca/metabolites/HMDB52304
